GO term: D-aminoacyl-tRNA deacylase activity
Species: Gallus gallus
Database: Gene Ontology annotations
Description: Catalysis of the reaction: a D-aminoacyl-tRNA + H2O = a D-alpha-amino acid + a tRNA + H+.  Removal of a D-amino acid from a charged tRNA.
Identifier: GO:0051499
Parent terms: is a aminoacyl-tRNA deacylase activity
Child terms with annotated genes: D-tyrosyl-tRNA(Tyr) deacylase activity (2)
Aspect: molecular function
Evidence codes: EXP inferred from experiment; IEA electronic annotation

Genes annotated directly (2):
- DTD1 (D-tyrosyl-tRNA deacylase 1): enables, IEA
- DTD2 (D-tyrosyl-tRNA deacylase 2 (putative)): enables, EXP PMID:29410408; IEA
